# sin3 complex

Organism: Homo sapiens
Source: Harmonizome dataset GO Cellular Component Annotations 2015
Set type: cellular component

A multiprotein complex that functions broadly in eukaryotic organisms as a transcriptional repressor of protein-coding genes, through the gene-specific deacetylation of histones. Amongst its subunits, the Sin3 complex contains Sin3-like proteins, and a number of core proteins that are shared with the NuRD complex (including histone deacetylases and histone binding proteins). The Sin3 complex does not directly bind DNA itself, but is targeted to specific genes through protein-protein interactions with DNA-binding proteins. (Gene Ontology, GO_0016580)

Genes (13):
CSNK2A1 HDAC1 HDAC2 HEY2 ING2 MORF4L1 NCOR1 PHF12 RBBP4 SIN3A SIN3B SINHCAF SUDS3

Link: http://amigo.geneontology.org/amigo/term/GO:0016580
